Abnormal Cornea Endothelium Morphology MP:0005301
Mus musculus, Enrichr library MGI Mammalian Phenotype Level 4 2024

Set type: genes associated with a phenotype
Resource: http://www.informatics.jax.org/

Genes (10):
Col8a2, Cpap, Foxc1, Foxe3, Lmx1b, Maf, Man2b1, Pax6, Slc4a11, Zeb1
